Organism: Mus musculus
Source: miEAA, miRTarBase mature

microRNAs (2):
- mmu-miR-26a-5p
- mmu-miR-34b-5p

microRNA set: Galnt15
